Organism: Mus musculus
Source: DIANA-TarBase v9

Targets supported by HITS-CLIP (67):
- Secisbp2l (SECIS binding protein 2-like)
- Ezr (ezrin)
- Med18 (mediator complex subunit 18)
- Yeats4 (YEATS domain containing 4)
- Golph3 (golgi phosphoprotein 3)
- Slc35d1 (solute carrier family 35 (UDP-glucuronic acid/UDP-N-acetylgalactosamine dual transporter), member D1)
- Tkt (transketolase)
- Hspa9 (heat shock protein family A (Hsp70) member 9)
- Gbp7 (guanylate binding protein 7)
- Necap1 (NECAP endocytosis associated 1)
- Celf1 (CUGBP, Elav-like family member 1)
- Rrm1 (ribonucleotide reductase M1)
- Pogz (pogo transposable element with ZNF domain)
- Prrc2b (proline-rich coiled-coil 2B)
- Cish (cytokine inducible SH2-containing protein)
- Adnp (activity-dependent neuroprotective protein)
- Nbeal1 (neurobeachin like 1)
- Cops6 (COP9 signalosome subunit 6)
- Btf3 (basic transcription factor 3)
- Cox11 (cytochrome c oxidase assembly protein 11, copper chaperone)
- Far1 (fatty acyl CoA reductase 1)
- Thoc1 (THO complex 1)
- Nfkb1 (nuclear factor of kappa light polypeptide gene enhancer in B cells 1, p105)
- Smad5 (SMAD family member 5)
- Wnk1 (WNK lysine deficient protein kinase 1)
- Dcaf10 (DDB1 and CUL4 associated factor 10)
- Arhgap12 (Rho GTPase activating protein 12)
- Med13 (mediator complex subunit 13)
- Ece1 (endothelin converting enzyme 1)
- Htatip2 (HIV-1 Tat interactive protein 2)
- Samd4b (sterile alpha motif domain containing 4B)
- Mdh1 (malate dehydrogenase 1, NAD (soluble))
- Ddx21 (DExD box helicase 21)
- Zfp87 (zinc finger protein 87)
- Ip6k1 (inositol hexaphosphate kinase 1)
- Rpl32 (ribosomal protein L32)
- Mideas (mitotic deacetylase associated SANT domain protein)
- Mosmo (modulator of smoothened)
- Krt6a (keratin 6A)
- Tm9sf1 (transmembrane 9 superfamily member 1)
- Atg2b (autophagy related 2B)
- Vim (vimentin)
- Ppp1cb (protein phosphatase 1 catalytic subunit beta)
- Stk35 (serine/threonine kinase 35)
- Wasl (WASP like actin nucleation promoting factor)
- Inhba (inhibin beta-A)
- Vav2 (vav guanine nucleotide exchange factor 2)
- Rreb1 (ras responsive element binding protein 1)
- Gm49378
- Zfp217 (zinc finger protein 217)
- Cbx6 (chromobox 6)
- Brd1 (bromodomain containing 1)
- Ago2 (argonaute RISC catalytic subunit 2)
- Zfp568 (zinc finger protein 568)
- Zfp26 (zinc finger protein 26)
- Pcgf3 (polycomb group ring finger 3)
- Gan (giant axonal neuropathy)
- Smg1 (SMG1 nonsense mediated mRNA decay associated PI3K related kinase)
- Dnmt1 (DNA methyltransferase 1)
- Zfp800 (zinc finger protein 800)
- Tnrc6a (trinucleotide repeat containing 6a)
- Myo6 (myosin VI)
- Reep4 (receptor accessory protein 4)
- Clic4 (chloride intracellular channel 4)
- Inafm2 (InaF motif containing 2)
- Maoa (monoamine oxidase A)
- Gm20716 (predicted gene 20716)

microRNA: mmu-miR-7653-5p
